Organism: Mus musculus
Source: Rat Genome Database disease ontology annotations
Evidence codes: IMP mutant phenotype; ISO sequence orthology

Genes annotated directly (27):
- Abl1 (Abl proto-oncogene 1, non-receptor tyrosine kinase): ISO from CTD PMID:23968727
- Adprh (ADP-ribosylarginine hydrolase): IMP PMID:21697277
- Akr1a1 (aldo-keto reductase family 1, member A1): ISO from CTD PMID:32805337
- Akt1 (Akt serine/threonine kinase 1): ISO from CTD PMID:32045588
- Braf (B-Raf proto-oncogene, serine/threonine kinase): ISO from CTD PMID:24717435
- Cav1 (caveolin 1, caveolae protein): ISO from CTD PMID:29247004
- Cdkn2a (cyclin dependent kinase inhibitor 2A): ISO from CTD PMID:21526190
- Cux1 (cut-like homeobox 1): ISO from CTD PMID:24316979
- Dnmt1 (DNA methyltransferase 1): disease progression, ISO PMID:21163286
- Dnmt3a (DNA methyltransferase 3A): disease progression, ISO PMID:21163286
- Epas1 (endothelial PAS domain protein 1): ISO from CTD PMID:26735578
- Erbb2 (erb-b2 receptor tyrosine kinase 2): ISO from CTD PMID:25221644
- Gata3 (GATA binding protein 3): ISO from CTD PMID:35115686
- Gm57540 (predicted gene, 57540): ISO from CTD PMID:26595770
- H19 (H19, imprinted maternally expressed transcript): ISO from CTD PMID:32739445
- Isg15 (ISG15 ubiquitin-like modifier): ISO from CTD PMID:35506701
- Kras (Kras proto-oncogene, GTPase): ISO from CTD PMID:26595770
- Malat1 (metastasis associated lung adenocarcinoma transcript 1 (non-coding RNA)): ISO from CTD PMID:26735578
- Map3k8 (mitogen-activated protein kinase kinase kinase 8): IMP PMID:23533274; ISO PMID:15287022
- Met (met proto-oncogene, receptor tyrosine kinase): ISO from CTD PMID:32045588
- Mir143 (microRNA 143): ISO from CTD PMID:28736328
- Nfe2l2 (nuclear factor, erythroid derived 2, like 2): ISO from CTD PMID:29228771
- Pafah1b1 (platelet-activating factor acetylhydrolase, isoform 1b, subunit 1): ISO from CTD PMID:24487275
- Pou5f1 (POU domain, class 5, transcription factor 1): ISO from CTD PMID:35506701
- Sox2 (SRY (sex determining region Y)-box 2): treatment, ISO PMID:37259369
- Sparc (secreted acidic cysteine rich glycoprotein): ISO from CTD PMID:26783756
- Tnfsf8 (tumor necrosis factor (ligand) superfamily, member 8): ISO from CTD PMID:11552987

Further genes annotated to more specific terms (145):
- Prom1 (prominin 1)
- Tnfaip3 (tumor necrosis factor, alpha-induced protein 3)
- Suv39h1 (suppressor of variegation 3-9 1)
- Pten (phosphatase and tensin homolog)
- Akr1c18 (aldo-keto reductase family 1, member C18)
- Chrna9 (cholinergic receptor, nicotinic, alpha polypeptide 9)
- Vim (vimentin)
- Errfi1 (ERBB receptor feedback inhibitor 1)
- Parp1 (poly (ADP-ribose) polymerase family, member 1)
- Mir205 (microRNA 205)
- Mir146 (microRNA 146)
- Trp63 (transformation related protein 63)
- Eno2 (enolase 2, gamma neuronal)
- Myc (Myc proto-oncogene, bHLH transcription factor)
- Nanog (Nanog homeobox)
- Tcn2 (transcobalamin 2)
- Hif1a (hypoxia inducible factor 1, alpha subunit)
- Esr1 (estrogen receptor 1 (alpha))
- Gclc (glutamate-cysteine ligase, catalytic subunit)
- Mir320 (microRNA 320)
- Tsc22d1 (TSC22 domain family, member 1)
- Aldh1a1 (aldehyde dehydrogenase family 1, subfamily A1)
- Nfkb1 (nuclear factor of kappa light polypeptide gene enhancer in B cells 1, p105)
- Egf (epidermal growth factor)
- Mitf (melanogenesis associated transcription factor)
- Mir92b (microRNA 92b)
- Fos (Fos proto-oncogene, AP-1 transcription factor subunit)
- Lgals3 (lectin, galactose binding, soluble 3)
- Phgdh (3-phosphoglycerate dehydrogenase)
- Nsd2 (nuclear receptor binding SET domain protein 2)
- Mapk8 (mitogen-activated protein kinase 8)
- Tlx1 (T cell leukemia, homeobox 1)
- Ocln (occludin)
- Myd88 (myeloid differentiation primary response gene 88)
- Edn1 (endothelin 1)
- Bcl2 (B cell leukemia/lymphoma 2)
- Stat3 (signal transducer and activator of transcription 3)
- Pxn (paxillin)
- Mir34b (microRNA 34b)
- Mmp9 (matrix metallopeptidase 9)
- Fn1 (fibronectin 1)
- Sod2 (superoxide dismutase 2, mitochondrial)
- Zeb1 (zinc finger E-box binding homeobox 1)
- Sp1 (trans-acting transcription factor 1)
- Mir185 (microRNA 185)
- Lin28b (lin-28 homolog B)
- Kcnh2 (potassium voltage-gated channel, subfamily H (eag-related), member 2)
- Ebf1 (early B cell factor 1)
- Mir29a (microRNA 29a)
- Igbp1 (immunoglobulin (CD79A) binding protein 1)
- Notch1 (notch 1)
- Pim1 (Pim1, proto-oncogene, serine/threonine kinase)
- Rela (Rela proto-oncogene, NFKB subunit)
- Jun (Jun proto-oncogene, AP-1 transcription factor subunit)
- E4f1 (E4F transcription factor 1)
- Lin28a (lin-28 homolog A)
- Ctnnb1 (catenin beta 1)
- Gsk3b (glycogen synthase kinase 3 beta)
- Ehmt2 (euchromatic histone lysine N-methyltransferase 2)
- Git1 (GIT ArfGAP 1)
- Parg (poly (ADP-ribose) glycohydrolase)
- Mdm2 (MDM2 proto-oncogene)
- Hmgn1 (high mobility group nucleosomal binding domain 1)
- Cldn1 (claudin 1)
- Igf1r (insulin-like growth factor I receptor)
- Cd34 (CD34 antigen)
- Cxcr4 (C-X-C motif chemokine receptor 4)
- Bcr (BCR activator of RhoGEF and GTPase)
- Mir191 (microRNA 191)
- Nt5e (5' nucleotidase, ecto)
- Meg3 (maternally expressed 3)
- Actg1 (actin, gamma, cytoplasmic 1)
- Akr1c21 (aldo-keto reductase family 1, member C21)
- Mirlet7c-1 (microRNA let7c-1)
- Mir200b (microRNA 200b)
- Tfrc (transferrin receptor)
- Il7r (interleukin 7 receptor)
- Atf3 (activating transcription factor 3)
- Cxcl15 (C-X-C motif chemokine ligand 15)
- Mir106a (microRNA 106a)
- Ncf1 (neutrophil cytosolic factor 1)
- Akr1c20 (aldo-keto reductase family 1, member C20)
- Wnt5a (WNT family member 5A)
- Krt19 (keratin 19)
- Mycn (Mycn proto-oncogene, bHLH transcription factor)
- Arl6ip5 (ADP-ribosylation factor-like 6 interacting protein 5)
- Hras (Hras proto-oncogene, GTPase)
- Sod1 (superoxide dismutase 1, soluble)
- Igf2bp1 (insulin-like growth factor 2 mRNA binding protein 1)
- Krt15 (keratin 15)
- Mmp14 (matrix metallopeptidase 14 (membrane-inserted))
- Phlpp1 (PH domain and leucine rich repeat protein phosphatase 1)
- Eif3i (eukaryotic translation initiation factor 3, subunit I)
- Slc2a1 (solute carrier family 2 (facilitated glucose transporter), member 1)
- Wfdc21 (WAP four-disulfide core domain 21)
- Muc1 (mucin 1, transmembrane)
- Ccnd1 (cyclin D1)
- Mir15b (microRNA 15b)
- Krt14 (keratin 14)
- Mir190a (microRNA 190a)
- Nrg1 (neuregulin 1)
- Pgbd5 (piggyBac transposable element derived 5)
- Aicda (activation-induced cytidine deaminase)
- Brca1 (breast cancer 1, early onset)
- Jak2 (Janus kinase 2)
- Loxl2 (lysyl oxidase-like 2)
- Mir150 (microRNA 150)
- Mir221 (microRNA 221)
- Tgfb1 (transforming growth factor, beta 1)
- Apc (APC, WNT signaling pathway regulator)
- Mir155 (microRNA 155)
- Mir99b (microRNA 99b)
- Hmox1 (heme oxygenase 1)
- Mir877 (microRNA 877)
- Trp53 (transformation related protein 53)
- Cdkl2 (cyclin dependent kinase like 2)
- Rac1 (Rac family small GTPase 1)
- Esr2 (estrogen receptor 2 (beta))
- Ptk2 (PTK2 protein tyrosine kinase 2)
- Slc16a1 (solute carrier family 16 (monocarboxylic acid transporters), member 1)
- Nos2 (nitric oxide synthase 2, inducible)
- Mir30d (microRNA 30d)
- Ctbp2 (C-terminal binding protein 2)
- Mir21a (microRNA 21a)
- Cdh1 (cadherin 1)
- Pdcd4 (programmed cell death 4)
- Krt5 (keratin 5)
- Mir374b (microRNA 374b)
- Foxa1 (forkhead box A1)
- Zeb2 (zinc finger E-box binding homeobox 2)
- Satb2 (special AT-rich sequence binding protein 2)
- Kcnd2 (potassium voltage-gated channel, Shal-related family, member 2)
- Mir654 (microRNA 654)
- Alk (anaplastic lymphoma kinase)
- Mir34c (microRNA 34c)
- Slc40a1 (solute carrier family 40 (iron-regulated transporter), member 1)
- Irs1 (insulin receptor substrate 1)
- Vegfa (vascular endothelial growth factor A)
- Il6 (interleukin 6)
- Mir25 (microRNA 25)
- Por (cytochrome p450 oxidoreductase)
- Cat (catalase)
- Snai1 (snail family zinc finger 1)
- Ezh2 (enhancer of zeste 2 polycomb repressive complex 2 subunit)
- Ctnnd2 (catenin delta 2)

Disease: Carcinogenesis
The origin, production or development of cancer through genotypic and phenotypic changes which upset the normal balance between cell proliferation and cell death. Carcinogenesis generally requires a constellation of steps, which may occur quickly or over a period of many years.
Identifier: DOID:9007702
Synonyms: Carcinogeneses; Oncogeneses; Oncogenesis; Tumorigeneses; Tumorigenesis
Parent terms: is a Neoplastic Processes
Child terms with annotated genes: Neoplastic Cell Transformation (151)
